# iron-responsive element binding (GO:0030350)

Organism: Rattus norvegicus
Source: miEAA, GO Annotations indirect mature

microRNAs (1):
rno-miR-210-3p
